WNK4
Homo sapiens, Harmonizome dataset KEA Substrates of Kinases

WNK lysine deficient protein kinase 4. This gene encodes a member of the WNK family of serine-threonine protein kinases. The kinase is part of the tight junction complex in kidney cells, and regulates the balance between NaCl reabsorption and K(+) secretion. The kinase regulates the activities of several types of ion channels, cotransporters, and exchangers involved in electrolyte flux in epithelial cells. Mutations in this gene result in pseudohypoaldosteronism type IIB.[provided by RefSeq, Sep 2009] (NCBI Entrez Gene Database, 65266)

Link: http://www.ncbi.nlm.nih.gov/gene/65266
Set type: kinase
Association: substrate-kinase associations from low-throughput or high-throughput phosphoproteomics data
Measurement: association by data aggregation

Genes (6):
BCL6 CLDN7 OXSR1 SLC12A3 STK39 WNK4
